Organism: Mus musculus
Source: MSigDB 2026.2.Mm, Mammalian Phenotype Ontology

Members (237):
4933434E20Rik, Aadac, Aass, Abhd11, Abhd17c, Abi2, Acbd3, Actg2, Actl7b, Adamtsl3, Afdn, Aga, Ahr, Alad, Alg6, Aopep, Aprt, Ar, Arih1, Arih2, Arrdc4, Asah1, Atf2, Atl3, Atp6v0a4,
Atp8b1, AU021092, Awat2, Bdp1, Bmerb1, Brat1, Brd9, Brinp3, Btf3, C2cd3, Caap1, Cab39l, Cacna2d1, Cacnb2, Calcoco1, Cald1, Caskin1, Cavin1, Cckar, Ccnb1, Cdk12, Chd5, Chrm3, Chrna3, Chrnb4,
Chsy1, Chtop, Clcnkb, Col10a1, Col6a3, Cops7a, Crx, Ctps1, Cwc22, Dach2, Dact1, Dbndd2, Ddb1, Ddi2, Dennd2c, Dhcr7, Dip2c, Dis3l2, Disp3, Dmtf1, Dnai2, Dnase1, Dqx1, Drgx, Dym,
Dync2i1, E2f6, Edc3, Eif4enif1, Elp1, Entr1, Ephb1, Erf, Erlin1, Esr2, Fbn1, Fbxo25, Fbxw10, Fhip1b, Fndc3b, Foxo4, Foxr1, Fuca1, Gars1, Gbx1, Gfra1, Ggh, Gls2, Gnptab, Golt1b,
Gramd2a, Grem1, Gstk1, H2-Q10, H2bc4, Hcar2, Hdgfl3, Hgsnat, Hnrnpa1, Hoxa13, Hpse2, Hsd17b4, Htr3a, Ids, Insig1, Ipo7, Itgb4, Jade2, Katnal1, Katnal2, Kctd3, Khsrp, Krt72, Lamc2, Larp1,
Lmln, Lmod1, Lmod3, Lpar6, Lrp6, Lrrtm2, Maf, Maz, Mcoln1, Meis3, Mgrn1, Mical2, Mocs2, Mogat1, Mrgprb2, Myh11, Myh8, Myl9, Myo6, Myocd, Naa38, Nelfa, Neu1, Nexmif, Nhlh2,
Nhsl2, Nmnat2, Nos1ap, Nt5e, Odf4, Or1e21, Otc, Papolb, Pcdhb13, Pcsk5, Pdgfb, Pdgfd, Pdik1l, Pdzk1ip1, Pdzph1, Pgbd1, Phip, Piezo1, Plekha5, Plod3, Plppr5, Plscr4, Polr1b, Polr3a, Polr3d,
Ppfibp2, Ppt2, Pramel1, Pramel12, Prdm4, Proser2, Psma8, Ptch2, Ptk6, Ptp4a1, Rab39b, Rabgap1, Rad54l2, Ret, Rnase11, Rnd2, Rnf128, Rprml, Rras2, Rttn, Rxfp2, Sbf1, Sestd1, Sgpl1, Sgsh,
Sh3pxd2a, Skic3, Slc30a2, Slc36a1, Slc3a1, Slc7a9, Slitrk5, Snd1, Spata46, Spns3, Spz1, Ssu2, Stag1, Syce2, Tanc1, Tceal3, Tenm4, Tmem125, Tmem74, Tmem8b, Tnfaip8l1, Tnfrsf11b, Top2a, Trappc1, Trim13,
Trp63, Ttc1, Tulp4, Ubtf, Ulk3, Uox, Upk1a, Vps33a, Wnt5a, Ypel2, Zfp236, Zfyve26

Gene set: MP_ABNORMAL_URINARY_BLADDER_MORPHOLOGY
any structural anomaly of the distensible musculomembranous organ that serves to collect and store urine excreted by the kidneys
Exact source: MP:0000538
